Transcription factor: EVX1 (even-skipped homeobox 1)
Species: Homo sapiens
Database: ChEA3 tissue library, skin
Content: genes co-expressed with the factor in samples of this tissue

Co-expressed genes (300):
RP11-393N21.1, FOXI2, OR2A12, ASB10, IL31, RP1-13D10.2, REG3A, REG1A, RP11-529A4.12, RP11-1379J22.7, RP11-386M24.5, TNP2, ENPP7P9, TSPY13P, KLF2P3, FGF21, PROP1, WFDC9, AC005626.3, RP5-1014O16.1, AC016696.1, CTD-2358C21.2, RP11-399L7.3, RP11-81A1.8, SPAG11A,
UBQLN1P1, COX6B1P2, TSPY1, RP4-630C24.1, CTA-369K23.1, IGHV1OR16-1, CLUHP1, IGHD3-16, RP5-1014O16.9, RP11-88L20.1, OPN1LW, RP11-232A1.2, AC079325.6, TSPY11P, RP11-627K11.5, RBMY2XP, RPS12P10, C7orf33, AP005242.1, ARAFP1, HBBP1, MARK2P14, RTP1, CAPNS1P1, TBATA,
RP5-1025A1.2, OR8I1P, RP11-131M6.3, RP11-688D15.2, CTC-369M3.1, MTCO1P52, RP11-775E10.1, CELA1, RP11-294C11.7, FKBP4P8, VENTXP7, SBK3, SLC25A20P1, SAGE4P, GPR139, MEP1AP4, SIGLECL1, RP11-8L8.1, OR4A13P, OR5G1P, TRPC6P1, FEM1AP4, IRF5P1, TRPC7, MTCO2P32,
RP11-432M8.5, PABPC1P8, CEACAM20, GP9, RP11-598O8.1, OR1P1, RP11-203M5.6, OR10D5P, RP11-747H12.1, RP11-632K21.6, RP11-597A11.3, CH507-9B2.2, MTCO1P30, OR5J1P, CD177P1, AC017028.1, OR2M5, MRPS16P2, LCNL1, ZNF847P, RP11-548K12.5, RPS29P26, RPL6P5, CTC-422A18.1, OR5B2,
AC026369.1, OR2T7, AP000889.1, LL22NC03-84E4.13, WASF1P1, MMP26, USP17L11, DUX4L52, AF146191.8, CACNG3, CICP8, RP1-202I21.3, PGBD4P1, CICP24, SIGLEC28P, ATP5F1AP4, CIB3, OR10C1, RP11-146P2.1, CTRB1, MC3R, OR8D4, MTND4P2, RP11-438O11.1, CRIPTOP5,
NANOS2, SLC29A4P2, NXPE2P1, RP11-14I2.2, GRPEL2P3, KRT18P16, CEACAMP5, SRMP1, LL22NC03-23C6.15, TSPY8, OR13A1, CDC14C, NBPF21P, PRR23D1, IGHVIV-44-1, RP11-419N10.5, RP11-361M10.3, AC136616.3, MOXD2P, TKTL2, RP11-670N15.2, TUBA5P, DUX4L16, RP11-12A20.8, NDUFA3P6,
CICP17, YBX1P5, IGKV2-23, KRT125P, RP11-147B8.4, PRR23D2, RP11-478C6.1, RP3-406A7.1, PTBP1P, ABHD17AP8, RP3-369A17.2, CH507-254M2.6, OR8K2P, PHB1P20, SALL1P1, OR2L9P, Z95704.3, IMMP1LP3, CDK2AP2P2, PPP1R10P1, OR5T2, ATP6V1G1P2, CTB-60E11.11, FAM90A24, HTR3C,
TLR9, GPR152, RP11-310K10.1, SIX6, AC026150.6, USP17L10, IGHV3-76, SPANXN1, AC018865.5, VN1R32P, C20orf173, CACNG2, RP11-432M8.21, RP11-504E21.1, NPAP1P7, CTC-260E6.7, CLUHP5, RP11-321E2.6, AC006335.6, LINGO4, OR56A4, ITIH1, CTD-2267D19.7, ANHX, RP11-665E10.1,
IGKV1D-37, RBMY1A1, CTD-2557P19.4, HEATR9, RHO, OR6Y1, RP11-432M8.4, TTTY25P, GLDCP1, ANKRD60, RP11-812E19.12, RP11-1315F8.2, OPALIN, RP1-298M8.1, RP11-960H2.1, RNASEH1P1, GABRB2, OR2AE1, CDY2B, HTR6, RP11-1236K1.8, REG3G, CT476828.21, CT476828.5, IGKV2D-14,
NBEAP1, TRBV15, CCDC87, OR7E93P, ARF1P1, KCNK10, DMP1, TSPY12P, MUC2, NXPH3, REG4, IL25, RP11-40B20.1, TUBB7P, RP11-91K8.4, RP11-45H22.1, AC018712.2, CA5AP1, RP11-368M16.6, OR52Y1P, RP11-293F5.8, RP11-472G23.3, RP11-92C4.4, CDY7P, ISM2,
MESP1, HNRNPA1P9, OR5AP2, MRPS31P1, OR5AN2P, OR7E96P, OR3B1P, RP11-567B20.2, CKS1BP5, HNRNPA3P5, SHC2, PRSS29P, RP11-97I14.1, RP11-1100L3.4, RETNLB, ARHGAP23P1, GOLGA8Q, OPN4, RP11-134E15.1, RP11-274J2.1, RP11-368J21.4, OR13Z1P, ATG3P1, AC114755.3, RP11-441G8.1,
ACTN3, RP11-449D8.3, CNBD1, ALOX15P2, PGA4, OR2V1, ZNRF2P2, AC109344.1, RP11-429O2.1, FAM27E4, MMP20, RP11-632K20.6, RP11-420K14.2, AC117947.1, BPIFA4P, AC243790.1, FLRT1, NDUFA3P3, AC079780.3, RP11-986E7.2, MUC13, GPR32P1, MAGEB6, AMHR2, USP17L18
